Organism: Bos taurus
Source: Gene Ontology annotations
Aspect: biological process
Evidence codes: IBA biological aspect of ancestor; IEA electronic annotation

Genes annotated directly (3):
- TRIP4 (thyroid hormone receptor interactor 4): involved in, IEA
- FLOT2 (flotillin 2): involved in, IBA
- BBS5 (Bardet-Biedl syndrome 5): involved in, IEA

Further genes annotated to more specific terms (24):
- ANKRD2 (ankyrin repeat domain 2)
- DDIT3 (DNA damage inducible transcript 3)
- DLL1 (delta like canonical Notch ligand 1)
- HIF1AN (hypoxia inducible factor 1 subunit alpha inhibitor)
- ID3 (inhibitor of DNA binding 3)
- IGFBP3 (insulin like growth factor binding protein 3)
- KAT5 (lysine acetyltransferase 5)
- MEF2C (myocyte enhancer factor 2C)
- MSTN (myostatin)
- MUSTN1 (musculoskeletal, embryonic nuclear protein 1)
- MYF5 (myogenic factor 5)
- MYF6 (myogenic factor 6)
- MYOD1
- MYOG (myogenin)
- NOTCH1 (notch receptor 1)
- PPARD (peroxisome proliferator activated receptor delta)
- PRICKLE1 (prickle planar cell polarity protein 1)
- RANBP3L (RAN binding protein 3 like)
- RIPOR2 (RHO family interacting cell polarization regulator 2)
- SMYD1 (SET and MYND domain containing 1)
- SOSTDC1 (sclerostin domain containing 1)
- TGFB1 (transforming growth factor beta 1)
- TMEM182 (transmembrane protein 182)
- XKR8 (XK related 8)

GO term: regulation of myoblast differentiation
Any process that modulates the frequency, rate or extent of myoblast differentiation. A myoblast is a mononucleate cell type that, by fusion with other myoblasts, gives rise to the myotubes that eventually develop into skeletal muscle fibers.
Identifier: GO:0045661
Parent terms: is a regulation of cell differentiation
Regulates: regulates myoblast differentiation
Child terms with annotated genes: negative regulation of myoblast differentiation (11); positive regulation of myoblast differentiation (13); regulation of cardiac muscle cell myoblast differentiation (1)
